Organism: Rattus norvegicus
Source: Gene Ontology annotations
Aspect: molecular function
Evidence codes: IBA biological aspect of ancestor; IEA electronic annotation

Genes annotated directly (4):
- Moxd1 (monooxygenase, DBH-like 1): enables, IEA
- Moxd2 (monooxygenase, DBH-like 2): enables, IEA; IBA
- Pam (peptidylglycine alpha-amidating monooxygenase): enables, IEA
- Dbh (dopamine beta-hydroxylase): enables, IEA

GO term: oxidoreductase activity, acting on paired donors, with incorporation or reduction of molecular oxygen, reduced ascorbate as one donor, and incorporation of one atom of oxygen
Catalysis of an oxidation-reduction (redox) reaction in which hydrogen or electrons are transferred from reduced ascorbate and one other donor, and one atom of oxygen is incorporated into one donor.
Identifier: GO:0016715
Parent terms: is a monooxygenase activity; is a oxidoreductase activity, acting on paired donors, with incorporation or reduction of molecular oxygen
Child terms with annotated genes: dopamine beta-monooxygenase activity (3); peptidylglycine monooxygenase activity (1)
